Organism: Homo sapiens
Source: Gene Ontology annotations
Aspect: biological process
Evidence codes: IBA biological aspect of ancestor; IDA direct assay; IEA electronic annotation; IGI genetic interaction; IMP mutant phenotype; TAS traceable author statement

Genes annotated directly (9):
- DHDDS (dehydrodolichyl diphosphate synthase subunit): involved in, IDA PMID:28842490; IDA PMID:33077723
- DPM1 (dolichyl-phosphate mannosyltransferase subunit 1, catalytic): acts upstream of or within, IDA PMID:9535917; IDA PMID:9724629 | involved in, IDA PMID:10835346; IEA
- DHRSX (dehydrogenase/reductase X-linked): involved in, IDA PMID:38821050; TAS
- DPM2 (dolichyl-phosphate mannosyltransferase subunit 2, regulatory): involved in, IDA PMID:10835346
- DOLK (dolichol kinase): involved in, IDA PMID:12213788; IGI with UniProtKB:P20048 PMID:12213788; IDA PMID:16923818; IMP PMID:22242004; 2 more
- NUS1 (NUS1 dehydrodolichyl diphosphate synthase subunit): acts upstream of or within, IMP PMID:25066056 | involved in, IEA; IBA
- DOLPP1 (dolichyldiphosphatase 1): involved in, TAS
- DPM3 (dolichyl-phosphate mannosyltransferase subunit 3, regulatory): involved in, IDA PMID:10835346
- SRD5A3 (steroid 5 alpha-reductase 3): involved in, IDA PMID:20637498; IDA PMID:38821050; TAS; IEA; 1 more

Complexes and other annotated entities (1):
- Dolichol-phosphate mannosyltransferase complex: involved in, IDA PMID:10835346

GO term: dolichyl monophosphate biosynthetic process
The chemical reactions and pathways resulting in the formation of dolichyl monophosphate, a phosphorylated dolichol derivative.
Identifier: GO:0043048
Synonyms: dolichyl monophosphate anabolism; dolichyl monophosphate biosynthesis; dolichyl monophosphate formation; dolichyl monophosphate synthesis
Parent terms: is a phospholipid biosynthetic process
